# Breast_Pothuri10_180genes

Organism: Homo sapiens
Source: GeneSigDB
Tissue: Ovarian
Study organism: Human
Platform: affy_U133A
Source paper: PMID 20436685, ST6-21

Supplemental Table S6.  Genes differentially expressed in ovarian surface epithelium and ovarian cancer compared to ovarian cystic epithleium.  \FC(S)\" refers to the fold-change in ovarian surface "

Genes (177):
SOX3 PLAU TPRKB GEMIN8 AC004381.6 CCDC87 PNPLA4 TPP2 KATNB1 AUTS2 HNRNPD MBOAT2 ARMCX5 FNDC3A MTF2 HCG4 BAALC TBXA2R SNORA3A BHMT VEGFC KLHL4 TNC TRIM13 PCGF3
TRPC6 ZMYM2 BANK1 DNAH7 SSR3 UBE2B SETBP1 ZNF277 PWP1 USO1 CNTRL EML2 RP11-466H18.1 MYB GPR37 IRF8 SRSF1 CSNK2A2 ANKRA2 CD52 BLTP3B GPLD1 FAM13A SLITRK5 GLS
MEF2C KCNQ1 SEPTIN11 ZMYM4 RPS14 NBPF15 FAM163A AC092653.5 HMGN5 CLINT1 IFT74 MCAM UST SORD MARK1 NOX1 DDAH1 PTP4A1 KCNMB2 XYLT1 RP11-592N21.1 CCDC181 ZSCAN12 PCSK6 PRKACB
PPBPP2 SOX2 WDR45B SEPTIN8 RAD17 C17ORF84 GSTA1 OCA2 SOCS5 SRSF10 HIVEP2 HNRNPDL ABCE1 CLEC2D CEP350 ARGLU1 MARCHF3 ACTN3 FRY PIK3CG AGPAT5 FUT4 RPLP0 POSTN ZBBX
TFAM ZBED5 MTMR4 NCALD ZNF204P GK GAD1 VIPR2 LSM12 CCL18 INSL3 ABCA5 CEP162 SEC24A TCAF1 MAP7 LARS1 LUC7L3 ICE1 AGBL3 FUT9 NEXN EDA2R CDC40 VPS13B
MAK SMS PAPSS2 DOCK1 SI SF3B1 HSD3BP2 LILRB2 ORAI3 RASGRP1 SETX RAB22A GNE PRDM4 MYOF CRYZL1 AK2 SRSF8 EEF1B2P3 ZNF652 GSTA3 UFL1 ADAM23 ZSCAN9 IRS1
PLCL1 GCLC ADCY1 ST8SIA1 MIER2 HSD17B6 CASC3 REST RP3-507I15.1 RBM26 DNAJC6 RPL12P11 OGT CLN5 EHBP1 DLK1 NXF2B MAGI2 RP11-313D6.4 CRYBB1 NFATC1 CIRSR TUBGCP3 SLC25A36 NCR3
EIF1AX ZNF292
